Organism: Homo sapiens
Source: ChEA3 tissue library, innate immunity
Content: genes co-expressed with the factor in samples of this tissue

Co-expressed genes (300):
UBE2J2, FPGS, MOB2, YJU2, TSSC4, SPHK1, OGFR, AP5Z1, FBXL15, E4F1, NANS, SAP30BP, BATF, GPATCH3, NFKBIB, CHMP4B, PRR5, RHBDD3, HLX, EGLN2, RILP, INAFM1, SELENOO, CTU1, GFER,
LIN37, CHMP6, MRPL14, LENG1, THAP3, MAD2L2, CCDC12, SDHAF2, EMP3, CHKB, DOHH, MPDU1, FO538757.1, TNIP2, ILKAP, SERTAD1, CCM2, AC110615.1, SIRT6, ZNF784, TRADD, ZBTB17, RP11-134F2.8, BAG1, MCRIP1,
ELMO3, STX5, JOSD2, RHOG, ARID5A, WASH3P, NFKBIE, TEN1, METRNL, IKBKG, EIF1, SMIM12, RELB, RP4-583P15.15, CTD-2192J16.22, CFD, CCDC9, PPP4C, MMP24OS, TMEM115, MRPL54, TNFRSF1B, MCRIP2, EIF4EBP3, HGS,
ADRM1, SMG9, POMZP3, PDRG1, R3HDM4, GGN, MRPL28, COMMD7, EDF1, C18ORF21, SCN1B, BCL3, CIAO2B, SCO2, ARFRP1, DTX2, MRPL41, SCAND1, EHD1, METTL1, ATG4D, PBDC1, TRAPPC6A, CARD16, RPL36AL,
TMEM234, WASHC1, AURKAIP1, MRPS24, TPRA1, PTGIR, PQBP1, CTD-2510F5.6, NDUFA11, ZNF579, LMF2, AAMDC, SURF1, CDK9, ELL, ORAI1, TOM1, CREB3, CYBA, CTNNBL1, NINJ1, SDF2L1, TMEM208, PTCHD3P1, NOC4L,
CPTP, C11orf68, AC002398.9, DAPK3, BRMS1, CHMP1A, STX4, RP1-228P16.1, CFAP410, RBM42, GADD45G, NAPA, RP11-574K11.31, ZNF598, XAB2, PSMC1, ARFGAP1, PLEKHO1, SQOR, ADA, DPP7, RP9, VAV1, C8orf76, ZNHIT2,
TTC4, TMEM219, TRIP10, KRTCAP3, GPAT4, TECRP1, ATOX1, NENF, NDUFB11, ARMC5, ARSA, BST2, RP11-435I10.4, SGF29, C2orf76, EXOSC4, MAD2L1BP, GCKR, SNF8, MANBAL, ADIRF, ZNRF1, GMEB2, SLC66A2, AP003419.11,
RALY, GADD45GIP1, UBL5, THOC6, STAT5A, NUDT14, WDR13, CH507-9B2.9, SLC25A28, AC006011.4, USE1, LENG9, TEN1-CDK3, UBE2S, EMD, MZT2B, IFI27L2, RAB4B, ADPRS, UQCC4, ATAD3B, MAP2K2, RPS9, POLR2L, NME3,
LTC4S, SMS, EMC9, ROMO1, RP11-710M11.1, SMIM3, TYMP, IDUA, NECTIN2, LY6K, SNRNP35, WASH6P, GMPPA, MRPL27, CD2BP2, UPP1, FAM50A, MRPS2, FKBP2, DNPEP, CLEC11A, C1orf50, ATG101, GNPTG, SSNA1,
CCDC124, RAD9A, CST3, PEX16, RHOC, COMTD1, ACOX3, TMEM79, TUSC2, RP11-465B22.3, ZP3, MTCP1, CTC-479C5.12, KCNN4, DPM3, FAAP20, SERTAD3, GMFG, ZNF787, MGMT, FASTK, COPE, NELFE, CDC26, EPOP,
TSPAN33, TMUB1, COMMD5, ORMDL2, NFKB2, RPUSD1, IAH1, SPATA2L, C1orf122, CEBPD, SPAG7, UQCRFS1, S100A4, ZFYVE28, NDUFA13, INO80B-WBP1, C1QA, NSUN5P2, PET100, EMG1, LY86, TICAM1, SF3B5, RBM17, TNIP1,
ALYREF, FAM186B, ADAP1, RP11-397E7.4, TRMT61A, MRM3, AC012314.1, AC012314.2, AC012314.3, AC012314.4, AC012314.5, AC012314.6, TPGS1, VMA12, CHMP2A, BLOC1S1, DDX56, ARF5, RABAC1, MED10, ETHE1, POLR2J, MICOS13, SCX, MYDGF

Transcription factor: ZGPAT (zinc finger CCCH-type and G-patch domain containing)
